# synaptic vesicle budding from endosome

Organism: Homo sapiens
Source: SynGO

Annotated genes (4):
- AP3D1 (adaptor related protein complex 3 subunit delta 1): PMID 11588176 (nonneuron, cellfree, radioisotope, knockout, antibody); PMID 22539861 (cultneuron, wffluo, rnai)
- BTBD8 (BTB domain containing 8): PMID 29262337 (cultneuron, em, patchclamp, optical, rnai)
- AP1G1 (adaptor related protein complex 1 subunit gamma 1): PMID 22539861 (cultneuron, wffluo, rnai)
- AP1S2 (adaptor related protein complex 1 subunit sigma 2): PMID 20203623 (cultneuron, em, optical, knockout)

GO term: GO:0016182
